# translation elongation factor activity

Organism: Caenorhabditis elegans
Source: Gene Ontology annotations
Aspect: molecular function
Evidence codes: IBA biological aspect of ancestor; IEA electronic annotation; ISS sequence or structural similarity

Functions in chain elongation during polypeptide synthesis at the ribosome.

Genes annotated directly (4):
- eef-1B.2 (putative elongation factor 1-beta/1-delta 2): enables, IEA
- gfm-1 (Elongation factor G, mitochondrial): enables, IEA; ISS; IBA
- eef-1B.1 (putative elongation factor 1-beta/1-delta 1): enables, IEA
- eef-1G (putative elongation factor 1-gamma): enables, IEA

Genes annotated directly: enables, IBA (4):
- cgp-1 (GTP-binding protein cgp-1;GTP_EFTU_D3 domain-containing protein)
- eef-2 (Elongation factor 2)
- efsc-1 (Tr-type G domain-containing protein)
- tufm-2 (protein-synthesizing GTPase)

Genes annotated directly: enables, IEA; IBA (5):
eef-1A.1, eef-1A.2, iff-1, iff-2, tsfm-1

Identifier: GO:0003746
Parent terms: is a translation factor activity
